Organism: Mus musculus
Source: PANTHER Pathway, Enrichment Map gene sets
Note: members projected from human orthologs

Genes (43):
- Gng8 (guanine nucleotide binding protein (G protein), gamma 8)
- Gnb2 (guanine nucleotide binding protein (G protein), beta 2)
- Kcnk9 (potassium channel, subfamily K, member 9)
- Gnaz (guanine nucleotide binding protein, alpha z subunit)
- Prkaca (protein kinase, cAMP dependent, catalytic, alpha)
- Slc6a3 (solute carrier family 6 (neurotransmitter transporter, dopamine), member 3)
- Gnai3 (G protein subunit alpha i3)
- Vamp8 (vesicle-associated membrane protein 8)
- Epb41l2 (erythrocyte membrane protein band 4.1 like 2)
- Slc18a2 (solute carrier family 18 (vesicular monoamine), member 2)
- Stx3 (syntaxin 3)
- Drd1 (dopamine receptor D1)
- Gng3 (guanine nucleotide binding protein (G protein), gamma 3)
- Gnai1 (G protein subunit alpha i1)
- Snap23 (synaptosomal-associated protein 23)
- Ppp1ca (protein phosphatase 1 catalytic subunit alpha)
- Gnai2 (G protein subunit alpha i2)
- Kcnk3 (potassium channel, subfamily K, member 3)
- Ppp1cc (protein phosphatase 1 catalytic subunit gamma)
- Prkar2b (protein kinase, cAMP dependent regulatory, type II beta)
- Prkar2a (protein kinase, cAMP dependent regulatory, type II alpha)
- Epb41l3 (erythrocyte membrane protein band 4.1 like 3)
- Drd2 (dopamine receptor D2)
- Clic6 (chloride intracellular channel 6)
- Flna (filamin, alpha)
- Gnb1 (guanine nucleotide binding protein (G protein), beta 1)
- Gnb3 (guanine nucleotide binding protein (G protein), beta 3)
- Vamp2 (vesicle-associated membrane protein 2)
- Snap25 (synaptosomal-associated protein 25)
- Epb41 (erythrocyte membrane protein band 4.1)
- Gnb4 (guanine nucleotide binding protein (G protein), beta 4)
- Vamp3 (vesicle-associated membrane protein 3)
- Snap29 (synaptosomal-associated protein 29)
- Vamp1 (vesicle-associated membrane protein 1)
- Drd5 (dopamine receptor D5)
- Ppp1r1b (protein phosphatase 1, regulatory inhibitor subunit 1B)
- Adcy2 (adenylate cyclase 2)
- Prkx (protein kinase, X-linked)
- Drd4 (dopamine receptor D4)
- Adcy7 (adenylate cyclase 7)
- Prkacb (protein kinase, cAMP dependent, catalytic, beta)
- Gng11 (guanine nucleotide binding protein (G protein), gamma 11)
- Gng4 (guanine nucleotide binding protein (G protein), gamma 4)

Pathway: PNAT
Identifier: P05912
